microRNA set: DUSP16
Species: Homo sapiens
Database: miEAA, NPInter mature

microRNAs (63):
hsa-miR-190b-5p, hsa-miR-137-3p, hsa-miR-520d-3p, hsa-miR-30d-3p, hsa-miR-136-3p, hsa-miR-3171, hsa-miR-138-2-3p, hsa-miR-767-3p, hsa-miR-297, hsa-miR-224-5p, hsa-miR-583, hsa-miR-675-3p, hsa-miR-302a-3p, hsa-miR-425-3p, hsa-miR-6088, hsa-miR-345-5p, hsa-miR-421, hsa-miR-7153-5p, hsa-miR-342-3p, hsa-miR-30e-3p, hsa-miR-1321, hsa-miR-4270, hsa-miR-5590-3p, hsa-miR-485-3p, hsa-miR-27a-3p,
hsa-miR-524-3p, hsa-miR-205-3p, hsa-miR-30a-3p, hsa-miR-367-3p, hsa-miR-493-3p, hsa-miR-9-5p, hsa-miR-146a-3p, hsa-miR-3145-3p, hsa-miR-27b-3p, hsa-miR-190a-5p, hsa-miR-10b-3p, hsa-miR-802, hsa-miR-379-3p, hsa-miR-744-3p, hsa-miR-513a-3p, hsa-miR-567, hsa-miR-105-3p, hsa-miR-23b-3p, hsa-miR-3170, hsa-miR-448, hsa-miR-3074-3p, hsa-miR-4330, hsa-miR-3149, hsa-miR-181b-3p, hsa-miR-146b-5p,
hsa-miR-515-3p, hsa-miR-640, hsa-miR-582-3p, hsa-miR-135a-3p, hsa-miR-21-3p, hsa-miR-150-3p, hsa-miR-23a-3p, hsa-miR-2054, hsa-miR-142-3p, hsa-miR-876-3p, hsa-miR-361-3p, hsa-miR-1298-5p, hsa-miR-98-5p
